Phenotype: adult abdominal segment 2
Species: Drosophila melanogaster
Database: FlyBase phenotype annotations (phenotypic class, or the anatomical structure affected)
Description: Any abdominal segment 2 of the adult.
Identifier: FBbt:00003026
Parent terms: is a abdominal segment 2; is a adult anterior abdominal segment
Child terms with annotated genes: abdominal tergite 2 (9); abdominal sternite 2 (6)

Genes whose perturbation gives this phenotype (7):
- abd-A (abdominal A): abd-A<iab2-S3> PMID:1979297; abd-A<iab2-K> PMID:3935319; abd-A<iab2-S3> PMID:3935319; 9 more
- Abd-B (Abdominal B): Abd-B<Fab7-2.prom-scs> (ectopic, male) PMID:12397100; Abd-B<M8> PMID:1911392
- CtsL1 (Cathepsin L1): CtsL1<unspecified> PMID:9662479
- exd (extradenticle): exd<1> (somatic clone) PMID:8582279; exd<1> (ectopic) PMID:8582279
- ftz (fushi tarazu): ftz<αTub84B.PA> PMID:14654217; ftz<Δ257-316.αTub84B> PMID:14654217
- lncRNA:iab4 (long non-coding RNA:iab4): lncRNA:iab4<302> PMID:3935319; lncRNA:iab4<302> PMID:2575516; lncRNA:iab4<45> PMID:3935319
- Pcl (Polycomblike): Pcl<1> (somatic clone) PMID:6813190

Further genes annotated to more specific terms (9):
- trx (trithorax)
- arm (armadillo)
- Sxl (Sex lethal)
- egh (egghead)
- fj (four-jointed)
- Prosbeta6 (Proteasome beta6 subunit)
- Eb1 (Eb1)
- sub (subito)
- hth (homothorax)
